Organism: Caenorhabditis elegans
Source: WormEnrichr library GO Biological Process AutoRIF Predicted zscore
Set type: genes predicted for the term from their co-expression with genes already linked to it

Genes (200):
aap-1, ani-1, apc-1, apc-2, apr-1, ari-1.4, arle-14, aspm-1, athp-2, B0041.8, bltp-2, bmk-1, brf-1, C08F8.3, C08H9.16, C28A5.1, C34C12.2, C47E8.4, C49F5.6, C50B6.3, C50F2.2, capg-1, capg-2, ccep-97, cdk-1,
cdk-11.1, cdl-1, cec-3, cids-2, citk-2, cku-70, clec-91, clsp-1, csb-1, ctf-4, cyb-1, cyk-4, dcap-2, dnj-11, dnsn-1, dom-3, drsh-1, dsb-2, dscc-1, dsh-2, dut-1, efl-1, emb-5, ergo-1, eri-1,
eri-5, F01F1.11, F09G2.8, F10E9.3, F12F6.1, F30F8.1, F40F8.11, F44E2.7, F55A11.4, F57C9.4, fan-1, fbxl-2, fcd-2, fzy-1, gei-6, gon-4, hal-2, hasp-1, hcf-1, hcp-6, hda-6, hel-1, hil-4, him-1, him-17,
hira-1, hrpk-2, hsr-9, icp-1, ify-1, ints-4, ints-7, ints-9, isw-1, jhdm-1, K08F9.4, kle-2, klp-19, knl-1, knl-2, lag-1, let-504, lex-1, lin-35, lin-53, lin-54, lipt-1, lsd-1, madf-6, mbtr-1,
mcm-10, mcm-3, mcm-4, mcm-6, mcm-7, meg-2, meg-4, mes-4, mig-5, mip-2, mog-7, mre-11, mys-1, nasp-2, ndc-80, nop-1, npp-10, npp-15, npp-2, npp-21, orc-1, orc-3, orc-4, orc-5, pafo-1,
pash-1, patr-1, pcaf-1, pcn-1, picc-1, pig-1, pir-2, plk-1, pold-1, pold-2, pole-1, prcc-1, pri-1, prp-18, rad-50, rad-54.L2, rcor-1, rcq-5, rfc-1, rfc-3, rif-1.1, rmh-1, rnr-1, rpa-1, rsa-1,
rsa-2, scc-1, sdc-1, set-21, set-22, set-24, set-5, sftb-1, sgo-1, sin-3, slr-2, slx-1, smc-3, smc-4, smc-5, smc-6, smgl-2, sna-1, sna-2, snpc-1.1, snpc-4, spt-16, sut-6, swsn-7, swsn-9,
szy-5, T05F1.2, T07F8.4, T16G12.6, taf-8, tftc-3, thoc-2, tim-1, ttc-5, ubr-5, ulp-2, unc-59, use-1, W03C9.2, wapl-1, wdr-5.1, Y106G6H.6, Y119C1A.1, Y24F12A.1, Y39B6A.43, Y45G5AM.7, Y57A10A.8, ythc-2, ztf-18, ztf-8

Gene set: cilium organization (GO:0044782)
